regulation of developmental process
Caenorhabditis elegans, Gene Ontology annotations

Any process that modulates the frequency, rate or extent of development, the biological process whose specific outcome is the progression of a multicellular organism over time from an initial condition (e.g. a zygote, or a young adult) to a later condition (e.g. a multicellular animal or an aged adult).

Identifier: GO:0050793
Parent terms: is a regulation of biological process
Regulates: regulates developmental process
Child terms with annotated genes: regulation of cell fate commitment (60); regulation of anatomical structure morphogenesis (137); regulation of vulval development (112); regulation of development, heterochronic (27); regulation of cell differentiation (168); regulation of epidermis development (3); regulation of developmental growth (134); regulation of dendrite development (13); negative regulation of developmental process (121); positive regulation of developmental process (266); regulation of neuron projection regeneration (31); regulation of synapse maturation (4); regulation of tube lumen cavitation (1); regulation of apoptotic process involved in development (17); regulation of cell fate determination (3); regulation of gonad development (9); regulation of multicellular organismal development (196); regulation of stem cell population maintenance (3)
Aspect: biological process
Further genes annotated only to more specific terms: 524
Evidence codes: IEA electronic annotation

Genes annotated directly: involved in, IEA (10):
- C34E11.2 (MH2 domain-containing protein)
- che-3 (Cytoplasmic dynein 2 heavy chain 1)
- daf-14 (Smad-related protein daf-14)
- daf-18 (Phosphatidylinositol 3,4,5-trisphosphate 3-phosphatase and dual-specificity protein phosphatase daf-18)
- daf-3 (Smad protein daf-3)
- daf-8 (Smad protein daf-8)
- dhc-1 (Dynein heavy chain, cytoplasmic)
- sel-10 (F-box/WD repeat-containing protein sel-10)
- sma-2 (Dwarfin sma-2;MH2 domain-containing protein)
- tag-68 (Mothers against decapentaplegic homolog)
